Hypoplastic labia minora
Homo sapiens, Human Phenotype Ontology gene annotations

Identifier: HP:0000064
Synonyms: Underdeveloped inner lips
Parent terms: is a Labial hypoplasia; is a Abnormal labia minora morphology

Genes with this phenotype in their diseases (37):
- ACTB (actin beta): Becker nevus syndrome (ORPHA:64755, occasional)
- CDC45 (cell division cycle 45): Ear-patella-short stature syndrome (ORPHA:2554, frequent)
- CDC6 (cell division cycle 6): Ear-patella-short stature syndrome (ORPHA:2554, frequent)
- CDT1 (chromatin licensing and DNA replication factor 1): Ear-patella-short stature syndrome (ORPHA:2554, frequent)
- DVL1 (dishevelled segment polarity protein 1): Autosomal dominant Robinow syndrome (ORPHA:3107, frequent)
- DVL3 (dishevelled segment polarity protein 3): Autosomal dominant Robinow syndrome (ORPHA:3107, frequent)
- FZD2 (frizzled class receptor 2): Autosomal dominant Robinow syndrome (ORPHA:3107, frequent)
- GAD1 (glutamate decarboxylase 1): developmental and epileptic encephalopathy 89 (OMIM:619124, 1/5)
- GMNN (geminin DNA replication inhibitor): Ear-patella-short stature syndrome (ORPHA:2554, frequent)
- HERC2 (HECT and RLD domain containing E3 ubiquitin protein ligase 2): Prader-Willi syndrome (OMIM:176270, frequent)
- MAB21L1 (mab-21 like 1): Cerebello-oculo-facio-genital syndrome (ORPHA:495875, occasional)
- MAGEL2 (MAGE family member L2): Prader-Willi syndrome due to paternal deletion of 15q11q13 type 2 (ORPHA:177904, frequent); Prader-Willi syndrome due to paternal deletion of 15q11q13 type 1 (ORPHA:177901, frequent); Schaaf-Yang syndrome (ORPHA:398069, frequent); 2 more
- MKRN3 (makorin ring finger protein 3): Prader-Willi syndrome (OMIM:176270, frequent)
- MKRN3-AS1 (MKRN3 antisense RNA 1): Prader-Willi syndrome (OMIM:176270, frequent)
- NDN (necdin, MAGE family member): Prader-Willi syndrome due to paternal deletion of 15q11q13 type 2 (ORPHA:177904, frequent); Prader-Willi syndrome due to paternal deletion of 15q11q13 type 1 (ORPHA:177901, frequent); Prader-Willi syndrome due to maternal uniparental disomy of chromosome 15 (ORPHA:98754, frequent)
- NPAP1 (nuclear pore associated protein 1): Prader-Willi syndrome (OMIM:176270, frequent)
- OCA2 (OCA2 melanosomal transmembrane protein): Prader-Willi syndrome due to paternal deletion of 15q11q13 type 2 (ORPHA:177904, frequent); Prader-Willi syndrome due to paternal deletion of 15q11q13 type 1 (ORPHA:177901, frequent); Prader-Willi syndrome due to maternal uniparental disomy of chromosome 15 (ORPHA:98754, frequent)
- ORC1 (origin recognition complex subunit 1): Meier-Gorlin syndrome 1 (OMIM:224690); Ear-patella-short stature syndrome (ORPHA:2554, frequent)
- ORC4 (origin recognition complex subunit 4): Ear-patella-short stature syndrome (ORPHA:2554, frequent)
- ORC6 (origin recognition complex subunit 6): Meier-Gorlin syndrome 3 (OMIM:613803); Ear-patella-short stature syndrome (ORPHA:2554, frequent)
- PWAR1 (Prader Willi/Angelman region RNA 1): Prader-Willi syndrome (OMIM:176270, frequent)
- PWRN1 (Prader-Willi region non-protein coding RNA 1): Prader-Willi syndrome (OMIM:176270, frequent)
- RAB18 (RAB18, member RAS oncogene family): Warburg micro syndrome 3 (OMIM:614222, 1/8); Micro syndrome (ORPHA:2510, frequent)
- RAB3GAP1 (RAB3 GTPase activating protein catalytic subunit 1): Micro syndrome (ORPHA:2510, frequent)
- RAB3GAP2 (RAB3 GTPase activating non-catalytic protein subunit 2): Micro syndrome (ORPHA:2510, frequent)
- RBSN (rabenosyn, RAB effector): congenital myelofibrosis with anemia, neutropenia, developmental delay, and ocular abnormalities (OMIM:620939, 1/1)
- ROR2 (ROR family WNT receptor 2): autosomal recessive Robinow syndrome (OMIM:268310, 4/11)
- SETBP1 (SET binding protein 1): Schinzel-Giedion midface retraction syndrome (OMIM:269150)
- SIM1 (SIM bHLH transcription factor 1): SIM1-related Prader-Willi-like syndrome (ORPHA:398079, frequent)
- SNHG14 (small nucleolar RNA host gene 14): Prader-Willi syndrome (OMIM:176270, frequent)
- SNORD115-1 (small nucleolar RNA, C/D box 115-1): Prader-Willi syndrome (OMIM:176270, frequent)
- SNORD116-1 (small nucleolar RNA, C/D box 116-1): Prader-Willi syndrome (OMIM:176270, frequent)
- SNRPN (small nuclear ribonucleoprotein polypeptide N): Prader-Willi syndrome due to paternal deletion of 15q11q13 type 2 (ORPHA:177904, frequent); Prader-Willi syndrome due to paternal deletion of 15q11q13 type 1 (ORPHA:177901, frequent); Prader-Willi syndrome due to maternal uniparental disomy of chromosome 15 (ORPHA:98754, frequent)
- TBC1D20 (TBC1 domain family member 20): Micro syndrome (ORPHA:2510, frequent)
- TOP2B (DNA topoisomerase II beta): B-cell immunodeficiency, distal limb anomalies, and urogenital malformations (OMIM:609296, 2/2)
- TWIST2 (twist family bHLH transcription factor 2): Barber-Say syndrome (OMIM:209885, 1/9)
- WNT5A (Wnt family member 5A): Autosomal dominant Robinow syndrome (ORPHA:3107, frequent)
